# chromatin maintenance (GO:0070827)

Organism: Danio rerio
Source: FishEnrichr library GO Biological Process GeneRIF
Set type: genes linked to the term through PubMed papers that mention both

Genes (10):
- dnmt1 (DNA methyltransferase 1)
- reep6 (receptor accessory protein 6)
- rnf2 (ring finger protein 2)
- hells (helicase, lymphoid specific)
- acd (ACD shelterin complex subunit and telomerase recruitment factor)
- nrl (neural retina leucine zipper)
- 192346
- bmp2b (bone morphogenetic protein 2b)
- wt1a (WT1 transcription factor a)
- hdac1 (histone deacetylase 1)
